GO term: determination of digestive tract left/right asymmetry
Species: Sus scrofa
Database: Gene Ontology annotations
Description: Determination of the asymmetric location of various parts of the digestive tract with respect to the left and right halves of the organism. The digestive tract is the anatomical structure through which food passes and is processed.
Identifier: GO:0071907
Synonyms: determination of gut left/right asymmetry; determination of left/right asymmetry of the digestive tract
Parent terms: is a determination of left/right symmetry; part of digestive tract development
Child terms with annotated genes: determination of intestine left/right asymmetry (1); determination of stomach left/right asymmetry (1)
Aspect: biological process
Evidence codes: IEA electronic annotation

Genes annotated directly (2):
- CCDC40 (coiled-coil domain 40 molecular ruler complex subunit): involved in, IEA
- DNAAF1 (dynein axonemal assembly factor 1): involved in, IEA

Further genes annotated to more specific terms (1):
- NPHP3 (nephrocystin 3)
